# Vascular Remodeling

Organism: Homo sapiens
Source: Comparative Toxicogenomics Database

Marker or mechanism genes (5):
- ACVRL1 (activin A receptor like type 1): PMID 26540443
- AGT (angiotensinogen): PMID 25259750, 27678262
- CXCR2 (C-X-C motif chemokine receptor 2): PMID 27678262
- GATA2 (GATA binding protein 2): PMID 28569748
- SENP1 (SUMO specific peptidase 1): PMID 28569748

Therapeutic target genes (1):
- GJA1 (gap junction protein alpha 1): PMID 36720419

Identifier: MESH:D066253
